glycine
Homo sapiens, DSigDB

Evidence: approved drug, ChEMBL activity

Targets (5):
- CYP1A2 (cytochrome P450 family 1 subfamily A member 2)
- CYP2C19 (cytochrome P450 family 2 subfamily C member 19)
- CYP2C9 (cytochrome P450 family 2 subfamily C member 9)
- CYP2D6 (cytochrome P450 family 2 subfamily D member 6 (gene/pseudogene))
- CYP3A4 (cytochrome P450 family 3 subfamily A member 4)
